Phenotype: increased histone H3-K14 acetylation at centromere inner repeat during vegetative growth
Species: Schizosaccharomyces pombe
Database: PomBase single-locus phenotype annotations
Description: A cellular process phenotype observed in the vegetative growth phase of the life cycle in which acetylation of lysine at position 14 of histone H3 in centromere inner repeat regions occurs to a greater extent than normal.
Identifier: FYPO:0006815
Synonyms: increased histone H3-K14 acetylation at centromere imr during vegetative growth; increased histone H3-K14 acetylation at centromere inner repeat region during vegetative growth; increased histone H3K14 acetylation at centromere inner repeat during vegetative growth
Parent terms: is a increased histone H3-K14 acetylation during vegetative growth

Genes whose perturbation gives this phenotype (2):
- sir2 (histone deacetylase, Sirtuin family, NAD-dependent Sir2): sir2delta (deletion, reporter gene assay) PMID:12867036
- clr4 (histone lysine H3-K9 methyltransferase (Suv39) Clr4): clr4-set (amino_acid_mutation, Not assayed or wild type, Chromatin immunoprecipitation experiment) PMID:30652128; clr4delta (deletion, Chromatin immunoprecipitation experiment) PMID:30652128
